VEZF1 (Homo sapiens): relations recorded in curated interaction databases

VEZF1 interacts with ADD3 (BioGRID) [PMID 35831314]; AGR2 (IntAct/BioGRID) [PMID 32296183]; ANK2 (IntAct) [PMID 26496610]; ARHGEF9 (IntAct) [PMID 32296183]; ATXN7L1 (BioGRID) [PMID 32296183]; BANP (IntAct/BioGRID) [PMID 32296183]; C10orf55 (IntAct/BioGRID) [PMID 32296183]; CAPN3 (IntAct) [PMID 32296183]; CEACAM6 (IntAct/BioGRID) [PMID 32296183]; CEP76 (IntAct/BioGRID) [PMID 32296183]; CTR9 (IntAct/BioGRID) [PMID 26496610]; CUL3 (BioGRID) [PMID 35563538]; DAZAP2 (IntAct/BioGRID) [PMID 32296183]; DDA1 (BioGRID) [PMID 37689310]; DDIT4L (IntAct) [PMID 32296183]; EHMT2 (IntAct/BioGRID) [PMID 32296183]; EIF3F (IntAct) [PMID 32296183]; ELAVL1 (BioGRID) [PMID 19322201]; ELK3 (IntAct/BioGRID) [PMID 35140242]; ESR1 (IntAct/BioGRID) [PMID 31527615]; ESR2 (BioGRID) [PMID 29509190]; FAM153B (IntAct/BioGRID) [PMID 32296183]; FAM168B (IntAct/BioGRID) [PMID 32296183]; FEV (IntAct/BioGRID) [PMID 35140242]; FOSB (IntAct/BioGRID) [PMID 32296183].
VEZF1 interacts with FSD2 (IntAct/BioGRID) [PMID 32296183]; GOLGA2 (IntAct) [PMID 32296183]; GOLGA6L9 (IntAct/BioGRID) [PMID 32296183]; GPSM1 (IntAct/BioGRID) [PMID 32296183]; H3-3A (BioGRID) [PMID 36089195]; H3-3B (BioGRID) [PMID 36089195]; H3C1 (BioGRID) [PMID 36089195]; H3C10 (BioGRID) [PMID 36089195]; H3C11 (BioGRID) [PMID 36089195]; H3C12 (BioGRID) [PMID 36089195]; H3C2 (BioGRID) [PMID 36089195]; H3C3 (BioGRID) [PMID 36089195]; H3C4 (BioGRID) [PMID 36089195]; H3C6 (BioGRID) [PMID 36089195]; H3C7 (BioGRID) [PMID 36089195]; H3C8 (BioGRID) [PMID 36089195]; H4C1 (BioGRID) [PMID 30804502]; H4C11 (BioGRID) [PMID 30804502]; H4C12 (BioGRID) [PMID 30804502]; H4C13 (BioGRID) [PMID 30804502]; H4C14 (BioGRID) [PMID 30804502]; H4C15 (BioGRID) [PMID 30804502]; H4C16 (BioGRID) [PMID 30804502]; H4C2 (BioGRID) [PMID 30804502]; H4C3 (BioGRID) [PMID 30804502].
VEZF1 interacts with H4C4 (BioGRID) [PMID 30804502]; H4C5 (BioGRID) [PMID 30804502]; H4C6 (BioGRID) [PMID 30804502]; H4C8 (BioGRID) [PMID 30804502]; H4C9 (BioGRID) [PMID 30804502]; HIVEP1 (BioGRID) [PMID 32296183]; HOMEZ (BioGRID) [PMID 32296183]; HSF2BP (IntAct/BioGRID) [PMID 32296183]; HSPB2 (IntAct/BioGRID) [PMID 32296183]; HSPB2-C11orf52 (BioGRID) [PMID 32296183]; INCA1 (IntAct/BioGRID) [PMID 32296183]; KCTD7 (IntAct/BioGRID) [PMID 32296183]; KLF15 (IntAct) [PMID 35016035]; KRT40 (IntAct/BioGRID) [PMID 32296183]; KRTAP10-8 (IntAct/BioGRID) [PMID 32296183]; KRTAP19-5 (IntAct/BioGRID) [PMID 32296183]; KRTAP8-1 (IntAct/BioGRID) [PMID 32296183]; LASP1 (IntAct/BioGRID) [PMID 32296183]; LCN2 (IntAct/BioGRID) [PMID 32296183]; LHX3 (IntAct/BioGRID) [PMID 32296183]; LMO2 (IntAct/BioGRID) [PMID 32296183]; LZTS2 (IntAct/BioGRID) [PMID 32296183]; MEIS3 (IntAct/BioGRID) [PMID 32296183]; MEOX2 (BioGRID) [PMID 16335786]; MLLT10 (IntAct/BioGRID) [PMID 32296183].
VEZF1 interacts with MSX2 (IntAct/BioGRID) [PMID 32296183]; MYCN (BioGRID) [PMID 35013218]; NCKIPSD (IntAct/BioGRID) [PMID 32296183]; NFYA (IntAct/BioGRID) [PMID 32296183]; NOTCH2 (BioGRID) [PMID 33961781]; NRF1 (IntAct/BioGRID) [PMID 32296183]; OGT (BioGRID) [PMID 32994395]; PFDN5 (IntAct/BioGRID) [PMID 32296183]; PICK1 (IntAct/BioGRID) [PMID 32296183]; PLAGL2 (IntAct/BioGRID) [PMID 32296183]; POGZ (IntAct/BioGRID) [PMID 32296183]; POU6F2 (IntAct/BioGRID) [PMID 32296183]; PRKAR1B (IntAct/BioGRID) [PMID 32296183]; PRKN (BioGRID) [PMID 35509820]; PRR20A (BioGRID) [PMID 32296183]; PRR20B (BioGRID) [PMID 32296183]; PRR20C (BioGRID) [PMID 32296183]; PRR20D (IntAct/BioGRID) [PMID 32296183]; PRR20E (BioGRID) [PMID 32296183]; RAF1 (BioGRID) [PMID 36244648]; RBPMS (IntAct/BioGRID) [PMID 32296183]; RNF113A (BioGRID) [PMID 35819319]; RNF4 (BioGRID) [PMID 29180619]; RUBCN (IntAct/BioGRID) [PMID 32296183]; SF3A2 (IntAct/BioGRID) [PMID 32296183].
VEZF1 interacts with SNRNP40 (BioGRID) [PMID 37689310]; SOX13 (IntAct/BioGRID) [PMID 32296183]; SP4 (IntAct/BioGRID) [PMID 32296183]; SPAG16 (IntAct/BioGRID) [PMID 32296183]; TLE3 (BioGRID) [PMID 37689310]; TLE5 (IntAct/BioGRID) [PMID 32296183]; TRAF1 (IntAct/BioGRID) [PMID 32296183]; TRAF2 (IntAct/BioGRID) [PMID 32296183]; TRIM27 (IntAct/BioGRID) [PMID 32296183]; TSC1 (IntAct/BioGRID) [PMID 32296183]; UBE2I (BioGRID) [PMID 32296183]; VBP1 (IntAct/BioGRID) [PMID 32296183]; VPS52 (IntAct/BioGRID) [PMID 32296183]; WWOX (IntAct/BioGRID) [PMID 32296183]; ZMYND12 (IntAct/BioGRID) [PMID 32296183]; ZRANB1 (IntAct/BioGRID) [PMID 32296183, 35944360].